Organism: Bos taurus
Source: Gene Ontology annotations
Aspect: biological process
Evidence codes: ISS sequence or structural similarity

Genes annotated directly (1):
- CTNNB1 (catenin beta 1): involved in, ISS

GO term: negative regulation of mitotic cell cycle, embryonic
Any process that stops, prevents or reduces the rate or extent of progression through the embryonic mitotic cell cycle.
Identifier: GO:0045976
Synonyms: down regulation of progression through embryonic mitotic cell cycle; down-regulation of progression through embryonic mitotic cell cycle; downregulation of progression through embryonic mitotic cell cycle; negative regulation of embryonic mitotic cell cycle; negative regulation of embryonic mitotic cell cycle progression; negative regulation of progression through embryonic mitotic cell cycle
Parent terms: is a regulation of mitotic cell cycle, embryonic; is a negative regulation of mitotic cell cycle
Regulates: negatively regulates mitotic cell cycle, embryonic
